Set: Scholte syndrome
Species: Homo sapiens
Database: Enrichr library Rare Diseases AutoRIF Gene Lists
Set type: genes associated with a disease
Resource: https://amp.pharm.mssm.edu/geneshot/

Genes (29):
BAX, CAD, CCL19, CD4, CDK6, COPB1, COPB2, CRLS1, F3, FBN1, FGG, GBF1, GZMK, HLA-DQB2, HLA-DRB1, HLA-DRB5, MADD, MT-ATP6, NDUFAF5, NDUFB3, NIPBL, PQBP1, RAET1L, RHO, SARS1,
SLC19A3, SMAD3, SMC3, UGT1A1
